Disease: acromegaly
Species: Rattus norvegicus
Database: Alliance of Genome Resources disease annotations
Description: A disease of metabolism that has material basis in excessive growth hormone production which results in enlargement located in limb.
Identifier: DOID:2449
Synonyms: Inappropriate GH Secretion Syndrome (Acromegaly); Inappropriate Growth Hormone Secretion Syndrome (Acromegaly); somatotropin hypersecretion syndrome (acromegaly); somatotropin hypersecretion syndromes (acromegaly)
Parent terms: is a hyperpituitarism; is a Endocrine Bone Diseases
Evidence codes: IDA direct assay

Associated genes (1):
- Mapt (microtubule-associated protein tau): implicated, IDA PMID:38368872
